Disease: Charcot-Marie-Tooth disease type 2A2B
Species: Drosophila melanogaster
Database: Alliance of Genome Resources disease annotations
Description: A Charcot-Marie-Tooth disease type 2 characterized by onset of peripheral neuropathy in the first years of life that has material basis in homozygous or compound heterozygous mutation in the MFN2 gene on chromosome 1p36.22.
Identifier: DOID:0111557
Synonyms: AR-CMT2, Ouvrier type; autosomal recessive Charcot-Marie-Tooth disease, Ouvrier type; axonal Charcot-Marie-Tooth disease, autosomal recessive, type 2A2B; axonal Charcot-Marie-Tooth disease, type 2A2B; CHARCOT-MARIE-TOOTH DISEASE, AXONAL, AUTOSOMAL RECESSIVE, TYPE 2A2B; CMT2A2B
Parent terms: is a autosomal recessive disease; is a Charcot-Marie-Tooth Disease Type 2A2
Evidence codes: IEA electronic annotation

Associated genes (2):
- Marf (Mitochondrial assembly regulatory factor): implicated via orthology, IEA based on FZO1 (Sce), MFN2 (Hsa)
- fzo (fuzzy onions): implicated via orthology, IEA based on FZO1 (Sce), MFN2 (Hsa)
